Organism: Rattus norvegicus
Source: Gene Ontology annotations
Aspect: cellular component
Evidence codes: IBA biological aspect of ancestor; IEA electronic annotation; ISO sequence orthology; ISS sequence or structural similarity

Genes annotated directly (4):
- Dnajc19 (DnaJ heat shock protein family (Hsp40) member C19): part of, ISO
- Phb2 (prohibitin 2): part of, ISS; ISO
- Mpc1l (mitochondrial pyruvate carrier 1-like): part of, IEA; ISO
- Mpc2 (mitochondrial pyruvate carrier 2): part of, IBA; IEA; ISO

Further genes annotated to more specific terms (45):
- Acad9 (acyl-CoA dehydrogenase family, member 9)
- Afg3l1 (AFG3 (ATPase family gene 3)-like 1)
- Afg3l2 (AFG3 like matrix AAA peptidase subunit 2)
- Agk (acylglycerol kinase)
- Apoo (apolipoprotein O)
- Apool (apolipoprotein O-like)
- Apool2 (apolipoprotein O-like 2)
- Chchd10 (coiled-coil-helix-coiled-coil-helix domain containing 10)
- Chchd3 (coiled-coil-helix-coiled-coil-helix domain containing 3)
- Chchd6 (coiled-coil-helix-coiled-coil-helix domain containing 6)
- Dnajc11 (DnaJ heat shock protein family (Hsp40) member C11)
- Ecsit (ECSIT signaling integrator)
- ENSRNOG00000066493
- Grpel1 (GrpE-like 1, mitochondrial)
- Grpel2 (GrpE-like 2, mitochondrial)
- Immp1l
- Immp2l
- Immt
- Mcu (mitochondrial calcium uniporter)
- Mcub (mitochondrial calcium uniporter dominant negative subunit beta)
- Micos10 (mitochondrial contact site and cristae organizing system subunit 10)
- Micos13 (mitochondrial contact site and cristae organizing system subunit 13)
- Micu1 (mitochondrial calcium uptake 1)
- Micu2 (mitochondrial calcium uptake 2)
- Micu3 (mitochondrial calcium uptake 3)
- Ndufaf1 (NADH:ubiquinone oxidoreductase complex assembly factor 1)
- Pam16 (presequence translocase associated motor 16)
- Pdss1 (decaprenyl diphosphate synthase subunit 1)
- Pdss2 (decaprenyl diphosphate synthase subunit 2)
- Phb1 (prohibitin 1)
- Romo1 (reactive oxygen species modulator 1)
- Spg7 (SPG7 matrix AAA peptidase subunit, paraplegin)
- Timm10
- Timm10b
- Timm17a
- Timm17b
- Timm21
- Timm22
- Timm23
- Timm29
- Timm44
- Timm50
- Timm9
- Tmem126b (transmembrane protein 126B)
- Tmem186 (transmembrane protein 186)

GO term: inner mitochondrial membrane protein complex
Any protein complex that is part of the inner mitochondrial membrane.
Identifier: GO:0098800
Parent terms: is a membrane protein complex; is a mitochondrial protein-containing complex; part of mitochondrial inner membrane
Child terms with annotated genes: PAM complex, Tim23 associated import motor (4); TIM23 mitochondrial import inner membrane translocase complex (10); m-AAA complex (3); heterotetrameric polyprenyl diphosphate synthase complex (2); mitochondrial prohibitin complex (2); mitochondrial inner membrane peptidase complex (2); TIM22 mitochondrial import inner membrane insertion complex (6); MICOS complex (9); MIB complex (1); mitochondrial complex I intermediate assembly complex (5); uniplex complex (6); mitochondrial pyruvate carrier complex (1)
